EIF3J-DT
Homo sapiens, Enrichr library lncHUB lncRNA Co-Expression

Set type: genes whose expression correlates most with the named gene across public RNA-seq samples
Resource: https://amp.pharm.mssm.edu/lnchub/

Genes (100):
- AKTIP (AKT interacting protein)
- APH1B (aph-1B gamma-secretase subunit)
- ATP8A1 (ATPase phospholipid transporting 8A1)
- BBS1 (Bardet-Biedl syndrome 1)
- BEX2 (brain expressed X-linked 2)
- BEX4 (brain expressed X-linked 4)
- C17orf113 (chromosome 17 open reading frame 113)
- CALCOCO1 (calcium binding and coiled-coil domain 1)
- CARF (calcium responsive transcription factor)
- CBX7 (chromobox 7)
- CFAP36 (cilia and flagella associated protein 36)
- CGRRF1 (cell growth regulator with ring finger domain 1)
- CIRBP (cold inducible RNA binding protein)
- CLN5 (CLN5 lysosomal BMP synthase)
- COA5 (cytochrome c oxidase assembly factor 5)
- CRBN (cereblon)
- CREBRF (CREB3 regulatory factor)
- CRYZL1 (crystallin zeta like 1)
- CYB5D2 (cytochrome b5 domain containing 2)
- DMAC2L (distal membrane arm assembly component 2 like)
- DNAJC27 (DnaJ heat shock protein family (Hsp40) member C27)
- EID1 (EP300 interacting inhibitor of differentiation 1)
- EID2B (EP300 interacting inhibitor of differentiation 2B)
- EPM2AIP1 (EPM2A interacting protein 1)
- EZH1 (enhancer of zeste 1 polycomb repressive complex 2 subunit)
- FAM218A (family with sequence similarity 218 member A)
- FAM219B (family with sequence similarity 219 member B)
- FAM47E (family with sequence similarity 47 member E)
- FBXL17 (F-box and leucine rich repeat protein 17)
- FBXL2 (F-box and leucine rich repeat protein 2)
- GABARAPL2 (GABA type A receptor associated protein like 2)
- GNPDA2 (glucosamine-6-phosphate deaminase 2)
- GOLM2 (golgi membrane protein 2)
- GPRASP2 (G protein-coupled receptor associated sorting protein 2)
- GTF2IRD2 (GTF2I repeat domain containing 2)
- GTF2IRD2B (GTF2I repeat domain containing 2B)
- HDHD2 (haloacid dehalogenase like hydrolase domain containing 2)
- ICA1L (islet cell autoantigen 1 like)
- IGIP (IgA inducing protein)
- INCA1 (inhibitor of CDK, cyclin A1 interacting protein 1)
- IVD (isovaleryl-CoA dehydrogenase)
- JADE1 (jade family PHD finger 1)
- KCNJ16 (potassium inwardly rectifying channel subfamily J member 16)
- KLHDC1 (kelch domain containing 1)
- KPNA5 (karyopherin subunit alpha 5)
- LETMD1 (LETM1 domain containing 1)
- LMBRD1 (LMBR1 domain containing 1)
- LYRM9 (LYR motif containing 9)
- MOAP1 (modulator of apoptosis 1)
- MORN4 (MORN repeat containing 4)
- MPI (mannose phosphate isomerase)
- NDFIP1 (Nedd4 family interacting protein 1)
- NDUFA5 (NADH:ubiquinone oxidoreductase subunit A5)
- NICN1 (nicolin 1, tubulin polyglutamylase complex subunit)
- P4HTM (prolyl 4-hydroxylase, transmembrane)
- PHF1 (PHD finger protein 1)
- PLPP3 (phospholipid phosphatase 3)
- POLI (DNA polymerase iota)
- POLR2M (RNA polymerase II subunit M)
- PPP1R3E (protein phosphatase 1 regulatory subunit 3E)
- RCBTB1 (RCC1 and BTB domain containing protein 1)
- REEP5 (receptor accessory protein 5)
- RETREG2 (reticulophagy regulator family member 2)
- RIC3 (RIC3 acetylcholine receptor chaperone)
- RNF146 (ring finger protein 146)
- RPL15 (ribosomal protein L15)
- RRAGB (Ras related GTP binding B)
- RTL5 (retrotransposon Gag like 5)
- SARAF (store-operated calcium entry associated regulatory factor)
- SENP8 (SUMO peptidase family member, NEDD8 specific)
- SERINC4 (serine incorporator 4)
- SKP1 (S-phase kinase associated protein 1)
- SLC2A11 (solute carrier family 2 member 11)
- SNRPN (small nuclear ribonucleoprotein polypeptide N)
- SNURF (SNRPN upstream open reading frame)
- SNX1 (sorting nexin 1)
- TLCD5 (TLC domain containing 5)
- TMED4 (transmembrane p24 trafficking protein 4)
- TMEM128 (transmembrane protein 128)
- TMEM245 (transmembrane protein 245)
- TMEM8B (transmembrane protein 8B)
- TSPYL1 (TSPY like 1)
- VPS11 (VPS11 core subunit of CORVET and HOPS complexes)
- VPS39 (VPS39 subunit of HOPS complex)
- WDR19 (WD repeat domain 19)
- ZBED11 (zinc finger BED-type containing 11)
- ZBED8 (zinc finger BED-type containing 8)
- ZBTB4 (zinc finger and BTB domain containing 4)
- ZDHHC2 (zDHHC palmitoyltransferase 2)
- ZFP2 (ZFP2 zinc finger protein)
- ZMAT1 (zinc finger matrin-type 1)
- ZNF132 (zinc finger protein 132)
- ZNF135 (zinc finger protein 135)
- ZNF19 (zinc finger protein 19)
- ZNF441 (zinc finger protein 441)
- ZNF512 (zinc finger protein 512)
- ZNF540 (zinc finger protein 540)
- ZNF582 (zinc finger protein 582)
- ZNF844 (zinc finger protein 844)
- ZSCAN18 (zinc finger and SCAN domain containing 18)
